medium-chain fatty aldehyde dehydrogenase (NAD+) activity
Macaca mulatta, Gene Ontology annotations

Catalysis of the reaction: a medium-chain fatty aldehyde + H2O + NAD+ = a medium chain fatty acid + 2 H+ + NADH.

Identifier: GO:0052814
Synonyms: medium-chain-aldehyde dehydrogenase activity
Parent terms: is a fatty aldehyde dehydrogenase (NAD+) activity
Aspect: molecular function
Evidence codes: IEA electronic annotation

Genes annotated directly (1):
- ALDH3A2 (aldehyde dehydrogenase 3 family member A2): enables, IEA
